Disease: Temple-Baraitser syndrome
Species: Homo sapiens
Database: Rat Genome Database disease ontology annotations
Identifier: DOID:9007410
Synonyms: Mental Retardation, Severe, And Absent Nails Of Hallux And Pollex; TMBTS
Parent terms: is a intellectual disability; is a syndrome; is a Malformed Nails
Evidence codes: EXP inferred from experiment; IAGP association of genotype and phenotype

Genes annotated directly (1):
- KCNH1 (potassium voltage-gated channel subfamily H member 1): EXP from CTD PMID:25420144; IAGP from ClinVar; IAGP from OMIM; 4 more
